GO term: regulation of microvillus assembly
Species: Bos taurus
Database: Gene Ontology annotations
Description: A process that modulates the formation of a microvillus.
Identifier: GO:0032534
Parent terms: is a regulation of microvillus organization; is a regulation of plasma membrane bounded cell projection assembly
Regulates: regulates microvillus assembly
Child terms with annotated genes: positive regulation of microvillus assembly (4)
Aspect: biological process
Evidence codes: IBA biological aspect of ancestor; IEA electronic annotation

Genes annotated directly (2):
- ATP8B1 (ATPase phospholipid transporting 8B1): involved in, IEA
- PODXL (podocalyxin like): involved in, IBA

Further genes annotated to more specific terms (4):
RAP2A, RAPGEF6, STK26, TNIK
